GO term: regulation of adult chitin-containing cuticle pigmentation
Species: Drosophila melanogaster
Database: Gene Ontology annotations
Description: Any process that modulates the frequency, rate or extent of establishment of the adult pattern of pigmentation in the cuticle of an organism.
Identifier: GO:0048082
Parent terms: is a regulation of cuticle pigmentation
Regulates: regulates adult chitin-containing cuticle pigmentation
Aspect: biological process
Evidence codes: IEA electronic annotation; IGI genetic interaction; IMP mutant phenotype

Genes annotated directly (10):
- Hr38 (Hormone receptor-like in 38): involved in, IGI with Ask1 PMID:21878507
- Ask1 (Apoptotic signal-regulating kinase 1): involved in, IMP PMID:21878507
- y (yellow): involved in, IGI with Ask1 PMID:21878507
- mgl (Megalin): involved in, IMP PMID:21138977
- p38c (p38c MAP kinase): involved in, IGI with Ask1 PMID:21878507
- Mkk4 (MAP kinase kinase 4): involved in, IGI with Ask1 PMID:21878507
- p38b (p38b MAP kinase): involved in, IGI with Ask1 PMID:21878507; IEA
- Ddc (Dopa decarboxylase): involved in, IGI with Ask1 PMID:21878507; IMP PMID:21878507
- lic (licorne): involved in, IGI with Ask1 PMID:21878507
- p38a (p38a MAP kinase): involved in, IGI with Ask1 PMID:21878507; IEA
